# amelogenesis imperfecta hypomaturation type 2A4

Organism: Homo sapiens
Source: GenCC gene-disease validity submissions

Genes (1):
- ODAPH (odontogenesis associated phosphoprotein): strong (autosomal recessive, Labcorp Genetics (formerly Invitae)) PMID:22901946 PMID:27558265; moderate (autosomal recessive, G2P) PMID:22901946 PMID:38303846; strong (autosomal recessive, PanelApp Australia) PMID:22901946 PMID:27558265

Identifier: MONDO:0013906
